Organism: Rattus norvegicus
Source: miEAA, GO Annotations indirect mature

microRNAs (4):
rno-miR-1-3p rno-miR-15b-5p rno-miR-16-5p rno-miR-34a-5p

microRNA set: response to monosaccharide (GO:0034284)
